Organism: Rattus norvegicus
Source: miEAA, GO Annotations mature

microRNAs (2):
rno-miR-18a-5p, rno-miR-19b-3p

microRNA set: perinuclear region of cytoplasm (GO:0048471)
